Organism: Homo sapiens
Source: KEA3, PhosphoNetworks.rawKSI library
Content: substrates found on protein microarrays (PhosphoNetworks)

Substrates (13):
WDR45B, NDUFB4, HLCS, AIRE, MYRF, EXOSC7, TBC1D10B, NEK3, BMX, CSRP3, RSBN1, NEUROD1, EZH1

Kinase: NEK11 (NIMA related kinase 11)
